Organism: Drosophila melanogaster
Source: Gene Ontology annotations
Aspect: molecular function
Evidence codes: IBA biological aspect of ancestor; IEA electronic annotation; ISS sequence or structural similarity

Genes annotated directly (1):
- CG15701 (uncharacterized protein): enables, IEA; IBA

Genes annotated directly: enables, ISS; IBA (4):
Dnali1, Dlic, CG3769, sw

Genes annotated directly: enables, IBA (17):
CG10839, CG10859, CG13074, CG13930, CG1571, CG9313, Dic61B, Dnai2, mmm, ODA-Dnal1, Sdic1, Sdic2, Sdic3, Sdic4, SdicA, SdicB, SdicC

GO term: dynein heavy chain binding
Binding to a heavy chain of the dynein complex.
Identifier: GO:0045504
Parent terms: is a protein binding
